Phenotype: increased capillary tortuosity
Species: Mus musculus
Database: Mouse Genome Informatics, Mammalian Phenotype annotations of single-gene genotypes
Description: increase in the degree of twisting of capillaries
Identifier: MP:0020331
Synonyms: tortuous capillaries
Parent terms: is a abnormal capillary morphology

Genes whose perturbation gives this phenotype (2):
- Adtrp (androgen dependent TFPI regulating protein): Adtrp<tm1.1Clu>/Adtrp<tm1.1Clu> PMID:30571485
- Vegfa (vascular endothelial growth factor A): Vegfa<tm1Pec>/Vegfa<tm1Pec> PMID:10229225
